TEC1 (Tec1p)
Saccharomyces cerevisiae, TFLink, small- and large-scale evidence

Targets (3007):
AAD10, AAD14, AAD15, AAD16, AAD3, AAD4, AAD6, AAR2, AAT1, ABF1, ABF2, ABM1, ABP1, ABP140, ACA1, ACE2, ACF4, ACH1, ACK1, ACM1, ACO2, ACP1, ACS1, ACT1, ADA2,
ADD37, ADE1, ADE16, ADH1, ADH2, ADH3, ADH7, ADK1, ADK2, ADR1, ADY2, ADY3, ADY4, AEP1, AEP3, AFG2, AFI1, AFR1, AFT1, AFT2, AGA1, AGA2, AGC1, AGE1, AGE2,
AGP1, AGP3, AGX1, AHT1, AIF1, AIM10, AIM14, AIM17, AIM18, AIM19, AIM20, AIM21, AIM22, AIM23, AIM3, AIM32, AIM33, AIM34, AIM39, AIM4, AIM44, AIR1, AIR2, AKR1, ALD2,
ALD3, ALD4, ALD5, ALD6, ALF1, ALG1, ALG13, ALG3, ALG5, ALG7, ALK1, ALK2, ALP1, ALR2, ALT2, ALY1, ALY2, AMA1, AMD2, AMN1, AMS1, ANB1, ANR2, ANS1, ANT1,
AOS1, APA2, APC1, APC2, APC4, APC5, APC9, APD1, APE1, APE2, API2, APL3, APL6, APM1, APM2, APM3, APM4, APN2, APS1, APS3, APT2, AQR1, AQY1, AQY2, ARA1,
ARA2, ARC35, ARC40, ARD1, ARE2, ARG1, ARG3, ARG5, ARG7, ARG8, ARG80, ARG81, ARG82, ARI1, ARK1, ARL3, ARN1, ARN2, ARO10, ARO80, ARO9, ARP1, ARP10, ARP2, ARP4,
ARP5, ARP6, ARP8, ARP9, ARR1, ARR2, ART10, ART5, ARV1, ASA1, ASC1, ASE1, ASF1, ASF2, ASG1, ASG7, ASH1, ASI2, ASM4, ASN1, ASR1, AST1, AST2, ATC1, ATE1,
ATF1, ATF2, ATG1, ATG10, ATG11, ATG13, ATG14, ATG15, ATG16, ATG17, ATG18, ATG19, ATG2, ATG21, ATG23, ATG26, ATG29, ATG3, ATG31, ATG32, ATG33, ATG36, ATG39, ATG4, ATG40,
ATG41, ATG5, ATG7, ATG9, ATH1, ATO2, ATO3, ATP1, ATP12, ATP14, ATP15, ATP17, ATP25, ATP5, ATR1, AUA1, AUS1, AVO1, AVO2, AVT4, AXL1, AXL2, AYR1, AYT1, AZF1,
BAG7, BAP2, BAR1, BAS1, BAT2, BBC1, BBP1, BCH1, BCK1, BCS1, BCY1, BDF2, BDH2, BDP1, BEM1, BEM2, BEM3, BET4, BFA1, BFR1, BFR2, BGL2, BIG1, BIK1, BIM1,
BIO2, BIO5, BIR1, BIT2, BIT61, BLI1, BLM10, BLS1, BMH1, BMH2, BMT2, BMT5, BMT6, BNA1, BNA2, BNA4, BNA5, BNI4, BNI5, BNR1, BNS1, BOI1, BOP3, BOR1, BOS1,
BPH1, BPT1, BRE1, BRE2, BRE4, BRL1, BRN1, BRO1, BRR2, BRR6, BSC1, BSC4, BSC5, BSC6, BSP1, BTN2, BTS1, BTT1, BUB1, BUB2, BUB3, BUD14, BUD17, BUD19, BUD2,
BUD21, BUD22, BUD26, BUD28, BUD3, BUD30, BUD31, BUD4, BUD6, BUD7, BUD8, BUD9, BUL1, BUL2, BUR6, BYE1, CAB3, CAC2, CAF130, CAF40, CAK1, CAN1, CAR1, CAR2, CAT2,
CAT8, CAX4, CBC2, CBF2, CBK1, CBP1, CBP2, CBP3, CBP6, CBS1, CBS2, CBT1, CCA1, CCC1, CCC2, CCE1, CCH1, CCL1, CCM1, CCT6, CCW12, CCW22, CCZ1, CDA1, CDA2,
CDC11, CDC14, CDC15, CDC16, CDC19, CDC21, CDC24, CDC3, CDC39, CDC40, CDC45, CDC48, CDC5, CDC50, CDC53, CDC55, CDC6, CDC60, CDC7, CDC73, CDC9, CDD1, CDH1, CDS1, CEF1,
CEG1, CEP3, CET1, CEX1, CFD1, CGI121, CHA1, CHA4, CHL1, CHL4, CHO1, CHS1, CHS2, CHS6, CHS7, CIA1, CIK1, CIN1, CIN2, CIN5, CIN8, CIR2, CIS3, CIT2, CIT3,
CKA1, CKB2, CKI1, CKS1, CLA4, CLB2, CLB3, CLB4, CLB5, CLB6, CLC1, CLD1, CLN1, CLN2, CLN3, CMC2, CMC4, CMK1, CMK2, CMR1, CNA1, CNM67, CNN1, CNS1, COA6,
COG1, COG2, COG3, COG4, COG5, COG7, COP1, COQ1, COQ3, COQ4, COQ9, COR1, COS1, COS10, COS12, COS2, COS3, COS4, COS5, COS6, COS7, COS8, COS9, COT1, COX10,
COX11, COX14, COX18, COX20, COX23, COX4, COX5A, COX7, COX8, COY1, CPA2, CPD1, CPR2, CPR6, CPR8, CQD2, CRC1, CRF1, CRG1, CRH1, CRM1, CRN1, CRP1, CRR1, CRS5,
CRT10, CSC1, CSE2, CSE4, CSF1, CSG2, CSH1, CSI1, CSI2, CSM1, CSM2, CSM3, CSM4, CSN9, CSR2, CST26, CST6, CST9, CTA1, CTF13, CTF18, CTF19, CTF3, CTF4, CTH1,
CTK1, CTK3, CTL1, CTM1, CTR1, CTR2, CTR86, CTR9, CTS1, CTS2, CTT1, CUE2, CUE3, CUL3, CUP1-1, CUP1-2, CUP2, CUP9, CUR1, CUS1, CUS2, CWC2, CWC21, CWC22, CWC23,
CWC25, CWH43, CWP1, CWP2, CYB2, CYC1, CYC2, CYC3, CYC7, CYC8, CYK3, CYR1, CYT1, CYT2, DAD1, DAD2, DAK2, DAL1, DAL2, DAL3, DAL4, DAL5, DAL7, DAL80, DAL81,
DAL82, DAN1, DAP1, DAS2, DAT1, DBF2, DBF20, DBF4, DBP1, DBP10, DBP2, DBP7, DBP8, DCC1, DCD1, DCG1, DCI1, DCN1, DCP2, DCR2, DCV1, DCW1, DDC1, DDI3, DDR2,
DDR48, DEF1, DEP1, DFG10, DFG16, DFG5, DGR2, DHH1, DHR2, DIA1, DIA2, DIA3, DIA4, DIB1, DIC1, DIE2, DIF1, DIG1, DIG2, DIN7, DIP2, DIP5, DIT2, DLD2, DLT1,
DMA1, DMA2, DMC1, DML1, DNA2, DNF1, DNF2, DNF3, DNL4, DNM1, DOA1, DOA4, DOC1, DOG1, DOM34, DON1, DOP1, DOT1, DOT5, DPB11, DPB2, DPB4, DPH1, DPH6, DPM1,
DPS1, DRN1, DRS1, DRS2, DSE1, DSE2, DSE3, DSE4, DSF2, DSK2, DSL1, DSN1, DSS1, DSS4, DST1, DTR1, DUG1, DUG3, DUN1, DUO1, DUR1, DUR3, DUS3, DYN1, EAF1,
EAF5, EAF7, EAP1, EBS1, ECI1, ECL1, ECM1, ECM10, ECM11, ECM13, ECM16, ECM18, ECM19, ECM2, ECM22, ECM23, ECM25, ECM27, ECM29, ECM30, ECM32, ECM33, ECM34, ECM5, ECM8,
ECM9, ECO1, EDC1, EDC3, EDS1, EEB1, EFG1, EFM2, EFM3, EFM4, EFM5, EFM6, EFR3, EFT1, EGT2, EHD3, EHT1, EIS1, ELA1, ELG1, ELO1, ELO2, ELP4, EMC6, EMI1,
EMI2, EMP24, EMP46, EMP47, EMW1, ENA1, ENA5, ENB1, ENP2, ENT1, ENT2, ENT3, ENV11, ENV7, ENV9, EOS1, EPL1, EPS1, EPT1, ERB1, ERG11, ERG2, ERG24, ERG25, ERG28,
ERG8, ERJ5, ERO1, ERP1, ERP2, ERP5, ERR1, ERR2, ERR3, ERV15, ERV29, ERV41, ESA1, ESBP6, ESC2, ESC8, ESF1, ESL1, ESP1, EST1, EST2, ETP1, ETT1, EUC1, EUG1,
EXG1, EXG2, EXO1, EXO5, EXO70, EXO84, FAA2, FAA3, FAA4, FAB1, FAD1, FAF1, FAL1, FAP1, FAP7, FAR1, FAR10, FAR11, FAR3, FAR7, FAR8, FAT1, FBP1, FBP26, FCP1,
FCY2, FCY21, FCY22, FDH1, FDH2, FET4, FEX1, FEX2, FHL1, FHN1, FIG1, FIG2, FIG4, FIN1, FIP1, FIR1, FIS1, FIT2, FKH2, FKS1, FKS3, FLC1, FLC2, FLC3, FLO1,
FLO10, FLO11, FLO5, FLO8, FLO9, FMP16, FMP23, FMP25, FMP30, FMP33, FMP40, FMP45, FMP46, FMP48, FOB1, FOL1, FOL2, FOX2, FPR4, FRE1, FRE2, FRE3, FRE4, FRE5, FRE7,
FRE8, FRK1, FRM2, FRT1, FRT2, FSH2, FTR1, FUB1, FUI1, FUN12, FUN19, FUR4, FUS1, FUS2, FUS3, FYV1, FYV10, FYV12, FYV5, FYV6, FYV7, FYV8, FZF1, FZO1, GAC1,
GAD1, GAL1, GAL3, GAL4, GAL7, GAP1, GAS2, GAS3, GAS4, GAS5, GAT1, GAT2, GAT3, GAT4, GCD2, GCD6, GCN2, GCN4, GCN5, GCR1, GCR2, GCV1, GCV2, GCY1, GDB1,
GDE1, GDH1, GDH3, GDS1, GEA2, GEM1, GEP3, GEP5, GEP7, GEX2, GFA1, GGA1, GGA2, GIC1, GIC2, GID8, GIN4, GIP1, GIP4, GIS1, GIS3, GIT1, GLC3, GLC8, GLE1,
GLE2, GLG1, GLG2, GLN3, GLO4, GLT1, GLY1, GMC2, GND2, GNP1, GOS1, GPA1, GPB1, GPB2, GPD2, GPG1, GPH1, GPI1, GPI10, GPI11, GPI14, GPI18, GPI19, GPM2, GPP2,
GPR1, GPT2, GPX1, GPX2, GRE1, GRE2, GRE3, GRS2, GRX1, GRX2, GRX3, GRX5, GRX6, GRX7, GRX8, GSC2, GSH1, GSH2, GSM1, GSY1, GTB1, GTO1, GTO3, GTR1, GTT2,
GTT3, GUD1, GUF1, GUP1, GUP2, GUT1, GUT2, GWT1, GYL1, GYP1, GYP5, GYP6, GYP7, HAA1, HAC1, HAL1, HAL5, HAL9, HAP1, HAP4, HAP5, HAS1, HAT2, HBT1, HCA4,
HCM1, HCS1, HDA1, HDA2, HDA3, HEH2, HEK2, HEL1, HEL2, HEM12, HEM13, HEM15, HEM25, HEM3, HEM4, HER1, HES1, HFA1, HFI1, HFM1, HGH1, HHF1, HHO1, HIM1, HIP1,
HIR1, HIR2, HIR3, HIS3, HIS5, HIS6, HIT1, HKR1, HLR1, HMI1, HMS1, HMS2, HNM1, HNT1, HNT2, HNT3, HOF1, HOG1, HOP1, HOP2, HOR7, HOS1, HOS2, HOS3, HOS4,
HOT1, HPA2, HPC2, HPF1, HPR1, HRB1, HRD1, HRD3, HRT3, HSH155, HSH49, HSL1, HSL7, HSM3, HSP12, HSP150, HSP26, HSP30, HSP32, HSP33, HSP42, HSP82, HST1, HST3, HST4,
HSV2, HTB2, HTD2, HTZ1, HUA1, HUA2, HUL4, HUL5, HVG1, HXK1, HXT1, HXT10, HXT11, HXT13, HXT14, HXT16, HXT17, HXT3, HXT4, HXT5, HXT6, HXT7, HXT8, HXT9, IAH1,
IBA57, IBD2, ICL1, ICL2, ICP55, ICS2, ICS3, ICT1, ICY1, IDP2, IDP3, IDS2, IES3, IFH1, IFM1, IGD1, IKI3, IKS1, ILM1, IMA1, IMA2, IMA3, IMA4, IMA5, IMD1,
IMD4, IME1, IME2, IME4, IMG1, IMH1, IML2, IMO32, INA22, INM2, INN1, INO1, INO2, INO4, INO80, INP2, INP51, INP52, INP53, INP54, IOC3, IPI1, IPI3, IPK1, IPL1,
IPP1, IRA2, IRC10, IRC13, IRC15, IRC18, IRC19, IRC20, IRC22, IRC25, IRC4, IRC5, IRC6, IRC7, IRC8, IRE1, IRR1, IRS4, ISA1, ISA2, ISC10, ISF1, ISM1, ISR1, IST1,
IST2, IST3, ISU1, ISW1, ISW2, ITC1, ITR1, ITR2, IVY1, IXR1, IZH3, IZH4, JAC1, JEM1, JHD1, JHD2, JIP3, JIP4, JIP5, JJJ1, JJJ2, JJJ3, JLP1, JNM1, JSN1,
KAE1, KAP104, KAP114, KAP120, KAP122, KAP95, KAR1, KAR2, KAR3, KAR4, KAR5, KCC4, KDX1, KEG1, KEL1, KEL2, KES1, KEX2, KGD2, KHA1, KIC1, KIN1, KIN28, KIN4, KIN82,
KIP1, KIP2, KKQ8, KNH1, KOG1, KRE1, KRE28, KRE29, KRE33, KRE6, KRS1, KSP1, KSS1, KTI12, KTR2, KTR3, LAA1, LAG2, LAM1, LAM4, LAM5, LAP2, LAS17, LCB4, LCD1,
LCL1, LDB16, LDB17, LDB18, LDB19, LDH1, LDS1, LDS2, LEE1, LEU3, LEU9, LGE1, LHS1, LIF1, LIN1, LIP2, LOH1, LOS1, LOT5, LRE1, LRG1, LRO1, LRS4, LSB1, LSB3,
LSC1, LSM1, LSM2, LSM5, LSM6, LSP1, LST7, LTE1, LTV1, LUC7, LYS14, LYS20, LYS5, MAD1, MAD2, MAD3, MAE1, MAF1, MAG2, MAK10, MAK11, MAK16, MAK32, MAL11, MAL12,
MAL13, MAL31, MAL32, MAL33, MAM1, MAM3, MAS1, MAS2, MBF1, MBP1, MBR1, MCA1, MCD1, MCD4, MCH2, MCH4, MCH5, MCM10, MCM16, MCM2, MCM21, MCM22, MCM3, MCM4, MCM5,
MCM7, MCP1, MCT1, MCX1, MDE1, MDG1, MDH1, MDJ1, MDJ2, MDM1, MDM10, MDM30, MDM32, MDM36, MDR1, MDS3, MDV1, MEC1, MEC3, MED1, MED6, MED7, MED8, MEF2, MEI5,
MEK1, MEP1, MEP2, MEP3, MER1, MET1, MET10, MET12, MET14, MET16, MET17, MET18, MET2, MET28, MET3, MET30, MET32, MET4, MET5, MET8, MFA1, MFA2, MFB1, MFG1, MFM1,
MGA1, MGA2, MGM1, MGR3, MGS1, MHT1, MIC60, MID2, MIG2, MIG3, MIH1, MIP1, MIP6, MIS1, MIT1, MKK1, MKK2, MKS1, MKT1, MLF3, MLH1, MLH2, MLH3, MLP2, MLS1,
MMF1, MMM1, MMP1, MMR1, MMS21, MMS22, MMS4, MND1, MND2, MNE1, MNL1, MNL2, MNN1, MNN4, MNN5, MNS1, MNT2, MNT4, MOB2, MOD5, MON1, MON2, MOT1, MOT2, MOT3,
MPC54, MPD1, MPD2, MPH1, MPH2, MPH3, MPM1, MPS1, MPS2, MPS3, MPT5, MRC1, MRD1, MRE11, MRH1, MRH4, MRK1, MRM1, MRM2, MRN1, MRP20, MRP49, MRP51, MRPL1, MRPL10,
MRPL11, MRPL19, MRPL20, MRPL24, MRPL4, MRPL40, MRPL44, MRPL50, MRPS12, MRPS18, MRPS35, MRPS5, MRS1, MRS2, MRX1, MRX12, MRX4, MRX6, MRX9, MSA1, MSA2, MSB1, MSB2, MSB3, MSB4,
MSC1, MSC6, MSC7, MSD1, MSE1, MSG5, MSH1, MSH2, MSH3, MSH4, MSH5, MSH6, MSK1, MSL1, MSL5, MSM1, MSN1, MSN2, MSP1, MSR1, MSS1, MSS11, MSS18, MSS2, MSS4,
MST1, MST27, MTC2, MTC4, MTC6, MTC7, MTF1, MTF2, MTG1, MTG2, MTH1, MTL1, MTM1, MTO1, MTQ2, MTR10, MTR4, MTW1, MUB1, MUK1, MUM2, MUM3, MUP1, MUS81, MVD1,
MVP1, MYO1, MYO2, MYO3, MYO4, NAB3, NAF1, NAM2, NAM8, NAN1, NAR1, NAT1, NAT4, NBA1, NBP1, NBP2, NCA2, NCA3, NCE101, NCE102, NCE103, NCL1, NCS6, NDC1, NDC80,
NDD1, NDI1, NDJ1, NDL1, NDT80, NEJ1, NEM1, NET1, NFI1, NFT1, NGG1, NGL1, NGL2, NGR1, NHA1, NHP6A, NIP100, NIP7, NIS1, NIT1, NIT2, NKP1, NKP2, NMA1, NMD2,
NMD4, NMD5, NNK1, NNT1, NOC3, NOC4, NOG2, NOP14, NOP19, NOP4, NOP53, NOP7, NOP8, NOP9, NPL3, NPP1, NPP2, NPR2, NPR3, NQM1, NRD1, NRG1, NRG2, NRK1, NRM1,
NRP1, NRT1, NSA1, NSE1, NSE3, NSE4, NSE5, NSI1, NSL1, NSP1, NST1, NTC20, NTG1, NTO1, NTR2, NUC1, NUF2, NUG1, NUM1, NUP1, NUP100, NUP116, NUP133, NUP145, NUP157,
NUP159, NUP170, NUP192, NUP42, NUP53, NUP57, NUP82, NUP84, NUR1, NUT2, OAC1, OAF3, OAR1, OAZ1, OCH1, OCT1, ODC2, OGG1, OLI1, OM14, OM45, OMS1, OPI3, OPT1, OPY2,
ORC1, ORC2, ORC6, ORM1, OSH2, OSH3, OSH6, OST1, OST3, OST4, OSW1, OSW2, OSW7, OTU1, OTU2, OXP1, OXR1, OYE3, PAC1, PAC10, PAC11, PAC2, PAD1, PAH1, PAI3,
PAM1, PAM17, PAN2, PAN5, PAP2, PAR32, PAU1, PAU12, PAU13, PAU19, PAU20, PAU21, PAU22, PAU23, PAU24, PAU4, PAU7, PAU8, PBP2, PBY1, PCD1, PCH2, PCK1, PCL1, PCL10,
PCL2, PCL5, PCL6, PCL7, PCL8, PCL9, PCM1, PCP1, PDC2, PDC6, PDH1, PDR1, PDR10, PDR11, PDR12, PDR18, PDR3, PDR8, PDS1, PDS5, PEA2, PEF1, PEP1, PEP12, PEP3,
PEP5, PEP7, PES4, PET111, PET112, PET117, PET122, PET130, PET309, PET494, PET54, PET8, PET9, PEX1, PEX12, PEX14, PEX17, PEX18, PEX19, PEX2, PEX21, PEX22, PEX27, PEX28, PEX31,
PEX32, PEX6, PEX7, PEX8, PFA4, PFD1, PFF1, PFS1, PFS2, PGA1, PGC1, PGD1, PGM1, PGM2, PGS1, PGU1, PHA2, PHB1, PHD1, PHM6, PHM7, PHM8, PHO11, PHO12, PHO2,
PHO23, PHO3, PHO4, PHO5, PHO8, PHO80, PHO81, PHO84, PHO85, PHO89, PHO92, PHR1, PIB1, PIF1, PIH1, PIK1, PIL1, PIN2, PIN3, PIN4, PIR1, PIR3, PIR5, PKC1, PKH2,
PKH3, PKP1, PKP2, PLB1, PLB2, PLB3, PLC1, PMA2, PMC1, PMD1, PMI40, PML1, PMP3, PMS1, PMT2, PMT3, PMT5, PMT6, PMU1, PNC1, PNO1, PNS1, PNT1, POF1, POG1,
POL1, POL12, POL3, POL30, POL32, POL4, POP1, POP2, POP3, POP8, POR1, POS5, POT1, POX1, PPA2, PPG1, PPM1, PPM2, PPN1, PPQ1, PPR1, PPT1, PPT2, PPX1, PPZ2,
PRE7, PRI1, PRI2, PRK1, PRM1, PRM10, PRM15, PRM3, PRM4, PRM5, PRM6, PRM7, PRM8, PRM9, PRP16, PRP18, PRP2, PRP21, PRP22, PRP24, PRP31, PRP38, PRP39, PRP45, PRP46,
PRP5, PRP6, PRP9, PRR1, PRR2, PRY2, PRY3, PSA1, PSD1, PSD2, PSF1, PSF3, PSH1, PSK2, PSO2, PSP1, PSP2, PSR1, PST1, PSY2, PSY3, PSY4, PTA1, PTC1, PTC2,
PTC3, PTC5, PTC7, PTH1, PTI1, PTK1, PTK2, PTP1, PTP2, PTP3, PTR2, PTR3, PUB1, PUF2, PUF3, PUF4, PUG1, PUN1, PUS1, PUS2, PUS5, PUS6, PUS7, PUT1, PUT4,
PWP2, PXA1, PXR1, PYC1, PYK2, PZF1, QCR10, QCR8, QCR9, QDR1, QDR3, QRI5, QRI7, RAD1, RAD10, RAD14, RAD16, RAD17, RAD18, RAD2, RAD24, RAD26, RAD27, RAD28, RAD3,
RAD30, RAD34, RAD4, RAD5, RAD50, RAD53, RAD54, RAD55, RAD57, RAD59, RAD7, RAD9, RAI1, RAS2, RAT1, RAV1, RAX1, RAX2, RBD2, RBG1, RBS1, RCE1, RCF2, RCK1, RCL1,
RCN1, RCN2, RCO1, RCR1, RCY1, RDR1, RDS1, RDS2, REC102, REC104, REC107, REC114, REC8, RED1, REF2, REG1, REG2, RER1, REV1, REV3, REV7, REX4, RFA1, RFC1, RFC3,
RFT1, RFX1, RGA1, RGA2, RGD1, RGD2, RGI1, RGM1, RGP1, RGS2, RGT1, RGT2, RHB1, RHO2, RHO3, RHO4, RHO5, RIA1, RIB2, RIC1, RIF1, RIF2, RIM13, RIM15, RIM2,
RIM21, RIM4, RIM8, RIM9, RIO1, RIO2, RIP1, RIT1, RKM4, RKM5, RKR1, RLF2, RLM1, RMA1, RMD1, RMD5, RMD6, RME1, RMI1, RMP1, RMR1, RMT2, RNA1, RNA14, RNH1,
RNH201, RNH202, RNP1, RNR1, RNT1, RNY1, ROD1, ROG1, ROG3, ROM1, ROX1, ROY1, RPA190, RPB11, RPB7, RPC11, RPC17, RPC25, RPC82, RPH1, RPI1, RPL11A, RPL11B, RPL12A, RPL14A,
RPL15B, RPL16A, RPL16B, RPL18B, RPL19B, RPL1A, RPL1B, RPL20B, RPL26A, RPL26B, RPL30, RPL33B, RPL36B, RPL42B, RPL43A, RPL43B, RPL5, RPL6B, RPL7A, RPL9A, RPL9B, RPM2, RPN14, RPO26, RPO41,
RPP1, RPP1A, RPP1B, RPR2, RPS11B, RPS13, RPS14A, RPS14B, RPS15, RPS16A, RPS17B, RPS1A, RPS2, RPS20, RPS21A, RPS21B, RPS22A, RPS22B, RPS23A, RPS23B, RPS25A, RPS26B, RPS27A, RPS27B, RPS28A,
RPS28B, RPS29A, RPS3, RPS5, RPS8A, RPS8B, RPS9A, RQC1, RQC2, RRB1, RRD1, RRD2, RRG1, RRI1, RRI2, RRM3, RRN11, RRN3, RRN5, RRN6, RRN7, RRN9, RRP14, RRP3, RRP36,
RRP5, RRP6, RRP9, RRT12, RRT14, RRT2, RRT5, RRT6, RRT7, RRT8, RSA1, RSA4, RSB1, RSC1, RSC3, RSC4, RSC58, RSC6, RSC9, RSE1, RSF2, RSM10, RSM19, RSM22, RSM23,
RSM25, RSM27, RSM7, RSN1, RSP5, RSR1, RTA1, RTC1, RTC2, RTC3, RTC4, RTC5, RTG1, RTG3, RTK1, RTN2, RTP1, RTR2, RTS2, RTS3, RTT101, RTT102, RTT103, RTT105, RTT106,
RTT107, RUD3, RUP1, RVB1, RVS161, RXT2, SAC1, SAC3, SAC6, SAC7, SAD1, SAE2, SAE3, SAG1, SAH1, SAL1, SAM3, SAM37, SAM4, SAN1, SAP1, SAP155, SAP190, SAP30, SAP4,
SAR1, SAS2, SAS3, SAS4, SAS5, SAT4, SBE2, SBE22, SCC2, SCD5, SCJ1, SCM3, SCP160, SCS2, SCS22, SCS3, SCT1, SCW10, SCY1, SDC1, SDH2, SDH3, SDH4, SDH5, SDP1,
SDS24, SDS3, SEA4, SEC10, SEC15, SEC2, SEC20, SEC21, SEC22, SEC23, SEC24, SEC28, SEC3, SEC39, SEC5, SEC53, SEC59, SEC6, SEC66, SEC7, SEC72, SEC8, SED1, SED5, SEG2,
SEN1, SEN15, SEN2, SEN34, SEN54, SEO1, SER2, SER3, SET1, SET2, SET3, SET4, SET5, SET6, SFB2, SFB3, SFC1, SFG1, SFH5, SFI1, SFL1, SFM1, SFP1, SFT1, SGA1,
SGD1, SGE1, SGF73, SGM1, SGN1, SGO1, SGS1, SGT1, SHC1, SHE3, SHE4, SHE9, SHG1, SHH3, SHH4, SHO1, SHR5, SHS1, SHU1, SHU2, SHY1, SIA1, SIF2, SIL1, SIM1,
SIN3, SIP18, SIP2, SIP3, SIP4, SIP5, SIR1, SIR4, SIT4, SIZ1, SKG1, SKG3, SKG6, SKI2, SKI3, SKI7, SKM1, SKN1, SKP2, SKS1, SKT5, SKY1, SLA2, SLD2, SLD3,
SLD7, SLF1, SLH1, SLI1, SLI15, SLK19, SLM1, SLM3, SLM4, SLM5, SLN1, SLP1, SLS1, SLT2, SLU7, SLX1, SLX4, SLX5, SLX8, SLY1, SLY41, SMA2, SMB1, SMC1, SMC3,
SMC4, SMC5, SMC6, SMD2, SMF1, SMI1, SMK1, SML1, SMP1, SMT3, SMX3, SMY1, SMY2, SNA2, SND1, SNF11, SNF12, SNF2, SNF3, SNF5, SNG1, SNL1, SNN1, SNO1, SNO2,
SNO4, SNP1, SNQ2, SNT1, SNT2, SNT309, SNU114, SNU56, SNU66, SNX4, SNX41, SNZ1, SNZ2, SNZ3, SOF1, SOG2, SOK2, SOL1, SOL4, SOR1, SPA2, SPC105, SPC110, SPC19, SPC24,
SPC25, SPC29, SPC42, SPC72, SPC97, SPC98, SPE2, SPG1, SPG4, SPI1, SPL2, SPO1, SPO11, SPO12, SPO13, SPO14, SPO16, SPO19, SPO20, SPO21, SPO22, SPO23, SPO24, SPO73, SPO75,
SPO77, SPP1, SPP2, SPP381, SPP382, SPR1, SPR28, SPR3, SPS1, SPS100, SPS18, SPS19, SPS2, SPS22, SPS4, SPT10, SPT16, SPT20, SPT21, SPT23, SPT6, SPT7, SPT8, SQS1, SRB4,
SRB5, SRB6, SRB7, SRB8, SRC1, SRD1, SRL1, SRL2, SRL3, SRN2, SRO7, SRO77, SRP1, SRP40, SRP54, SRP68, SRP72, SRS2, SRX1, SRY1, SSA1, SSA3, SSA4, SSE2, SSH4,
SSK1, SSK22, SSL2, SSN2, SSN3, SSN8, SSP1, SSP120, SSQ1, SST2, SSU1, SSY5, STB1, STB2, STB3, STB5, STB6, STE11, STE12, STE13, STE18, STE2, STE20, STE5, STE6,
STE7, STH1, STI1, STL1, STM1, STN1, STO1, STP1, STP2, STP22, STP4, STR3, STT3, STU1, SUA5, SUC2, SUE1, SUL1, SUL2, SUM1, SUR1, SUT1, SUT2, SUV3, SVP26,
SVS1, SWA2, SWC4, SWC5, SWC7, SWE1, SWH1, SWI1, SWI3, SWI4, SWM2, SWR1, SWT1, SWT21, SYF1, SYF2, SYM1, SYO1, SYP1, SYS1, SYT1, TAD1, TAD2, TAD3, TAF1,
TAF11, TAF13, TAF14, TAF6, TAF7, TAF8, TAF9, TAM41, TAP42, TAT1, TAT2, TAX4, TAZ1, TBF1, TBS1, TCA17, TCB1, TCB2, TCB3, TCD1, TCM62, TCO89, TDA1, TDA10, TDA11,
TDA2, TDA5, TDA6, TDA7, TDA9, TDH2, TDP1, TEA1, TEC1, TED1, TEF1, TEF4, TEL1, TEL2, TEN1, TEP1, TEX1, TFA1, TFA2, TFB1, TFB4, TFC1, TFC3, TFC4, TFC6,
TFC8, TFG1, TFS1, TGL2, TGL4, THI12, THI2, THI20, THI21, THI22, THI4, THI7, THI72, THI73, THI74, THO1, THO2, THP1, THP2, THP3, TIF4631, TIF5, TIM21, TIM22, TIM44,
TIM54, TIP1, TIP20, TIP41, TIR1, TIR3, TIR4, TIS11, TKL2, TLD1, TMA10, TMA108, TMA17, TMA19, TMA20, TMA23, TMA46, TMA64, TMN2, TMT1, TOF1, TOF2, TOM1, TOM6, TOM7,
TOM71, TOP3, TOR1, TOS1, TOS2, TOS3, TOS4, TOS6, TOS8, TPA1, TPK1, TPK2, TPK3, TPM2, TPN1, TPO3, TPO4, TPS3, TRA1, TRE2, TRI1, TRK2, TRL1, TRM1, TRM10,
TRM11, TRM12, TRM2, TRM44, TRM732, TRS23, TRS65, TRS85, TRX3, TRZ1, TSA2, TSC10, TSC11, TSL1, TSR1, TSR2, TSR4, TUB2, TUB4, TUS1, TWF1, TY1A-A, TY1A-BL, TY1A-BR, TY1A-DR1,
TY1A-DR2, TY1A-DR3, TY1A-DR5, TY1A-DR6, TY1A-ER1, TY1A-ER2, TY1A-GR1, TY1A-GR2, TY1A-GR3, TY1A-H, TY1A-JR1, TY1A-JR2, TY1A-LR2, TY1A-LR3, TY1A-LR4, TY1A-ML1, TY1A-ML2, TY1A-MR1, TY1A-MR2, TY1A-NL1, TY1A-NL2, TY1A-OL, TY1A-OR, TY1A-PL, TY1A-PR2,
TY1B-A, TY1B-BR, TY1B-DR1, TY1B-DR3, TY1B-DR5, TY1B-DR6, TY1B-ER1, TY1B-GR3, TY1B-H, TY1B-JR1, TY1B-JR2, TY1B-LR1, TY1B-MR1, TY1B-MR2, TY1B-OL, TY1B-OR, TY1B-PL, TY1B-PR2, TY2A-C, TY2A-DR1, TY2A-DR2, TY2A-DR3, TY2A-F, TY2A-GR2, TY2A-LR1,
TY2A-OR1, TY2A-OR2, TY2B-DR1, TY2B-GR2, TY2B-LR1, TY2B-OR1, TY2B-OR2, TY4B-H, TY4B-P, TY5B, TYE7, TYR1, TYW1, TYW3, UAF30, UBA3, UBA4, UBC11, UBC12, UBC4, UBC8, UBP11, UBP15, UBP16, UBP3,
UBP5, UBP7, UBP8, UBP9, UBR2, UBX3, UBX5, UBX6, UBX7, UFD1, UFD2, UFD4, UFE1, UFO1, UGA2, UGO1, UGX2, UIP3, UIP4, UIP5, ULI1, ULP2, ULS1, UME6, UNG1,
UPC2, UPF3, UPS1, UPS2, UPS3, URA2, URA3, URB1, URB2, URC2, URH1, URK1, URN1, USB1, USE1, USO1, USV1, UTH1, UTP13, UTP18, UTP20, UTP21, UTP22, UTP25, UTP30,
UTP8, UTP9, UTR2, UTR5, VAB2, VAC14, VAC17, VAC7, VAC8, VAM10, VAM3, VAM6, VAM7, VBA1, VBA2, VBA3, VBA5, VCX1, VEL1, VFA1, VHC1, VHR1, VHR2, VHS3, VID22,
VID24, VID27, VIK1, VIP1, VMA11, VMA21, VMA22, VMA9, VMR1, VMS1, VNX1, VPS1, VPS15, VPS16, VPS25, VPS27, VPS28, VPS29, VPS3, VPS33, VPS34, VPS35, VPS36, VPS38, VPS4,
VPS41, VPS5, VPS51, VPS52, VPS53, VPS55, VPS60, VPS61, VPS62, VPS64, VPS65, VPS69, VPS70, VPS71, VPS72, VPS73, VPS8, VRP1, VTC1, VTC2, VTC4, VTH1, VTH2, WAR1, WBP1,
WHI2, WHI3, WHI4, WSC2, WSC3, WSC4, WSS1, XBP1, XKS1, XRS2, XYL2, YAE1, YAK1, YAP1, YAP1801, YAP3, YAP5, YAP6, YAP7, YAR1, YAT1, YBP2, YCG1, YCK1, YCK2,
YCK3, YCS4, YCT1, YEF1, YEH2, YEL1, YEN1, YET2, YET3, YFH1, YFH7, YFT2, YGK3, YGP1, YHB1, YHC3, YHK8, YHM2, YHP1, YIA6, YIG1, YIM2, YIP3, YIP5, YJU2,
YJU3, YKE2, YKU70, YKU80, YLF2, YLH47, YMC2, YME2, YMR1, YNG1, YOP1, YOX1, YPD1, YPI1, YPK2, YPK9, YPP1, YPS1, YPS3, YPS5, YPS6, YPT11, YPT32, YPT53, YRB2,
YRB30, YRF1-1, YRF1-2, YRF1-3, YRF1-4, YRF1-5, YRF1-6, YRF1-7, YRM1, YRO2, YRR1, YSC84, YSH1, YSP2, YSR3, YSW1, YSY6, YTA6, YTH1, YTM1, YTP1, YVC1, ZAP1, ZDS1, ZDS2,
ZIP1, ZIP2, ZPR1, ZRG8, ZRT1, ZTA1, ZWF1
